onto
Homo sapiens, Harmonizome dataset GeneRIF Biological Term Annotations

Set type: biological term
Association: gene-biological term associations from literature-supported statements describing functions of genes
Measurement: association by literature curation

Genes (159):
GGA2, KAT2B, S100A4, COL4A5, MDM2, SPG11, PLAU, ARFRP1, HNF4A, GMNN, HOXA9, ALYREF, BRIP1, CR1, CDT1, LOX, ATM, COL4A3, KIF23, THOC5, ARF6, RAB11B, TAP2, APOM, FANCD2,
MTOR, FEN1, STUB1, ANGPT1, LTF, ZFYVE26, GBF1, VEGFA, STAT5B, ELN, TAP1, LIG3, RECQL4, AP5B1, CD80, DSCC1, XPA, SIVA1, ACD, VWF, MCM4, CLDN5, VASP, RAD51, AMELX,
GLRA1, OCLN, EIF5, TICRR, ITGA5, CUL4A, POU5F1, CD24, STIM1, MOG, ABCA1, POLL, COL4A4, CD55, SCNN1A, KIF2C, CHTF8, KTN1, LGALS3, DDX11, STAT2, AKT2, BPIFA1, HSP90AA1, MSH6,
DMC1, MCM3, KLF5, CFH, GSK3B, DDX39B, RET, SLC22A6, HSPA4, PIK3CG, CBX5, MCM6, PECAM1, WDHD1, FBLN5, ILF3, SLC6A1, ANP32B, PDCD6IP, ARL1, NRG1, TP73, HJURP, CD1B, EIF4A3,
ORAI1, GLI3, KAT6A, PSAP, MTUS2, GALK1, ASF1A, CDK2, TP63, NPM1, LIG1, EZH2, ZG16B, TOPBP1, CXCL8, MMRN1, HTT, MCM7, EIF1AX, KRAS, RABAC1, MCM5, ANGPT2, TGFB1, SHH,
BRCA2, MCM2, CCNB1, MDM4, F5, SAMHD1, TNFAIP6, CDC6, MAPK14, SUPT16H, SOX2, PRKG2, KLK3, ORC1, PARS2, LOXL1, APP, KLF10, GABBR1, ITGA4, SMPD1, E2F1, CDK1, HSPA5, UBE4B,
FMR1, CENPA, CHTF18, TP53, CAMP, CD34, PLSCR1, SIRT1, ATF4
